# PMC9421049-Table 2.xlsx-Sheet1-SBK1 Downregulated In 3 Tumors SBK1

Organism: Homo sapiens
Source: Enrichr library Rummagene kinases
Set type: gene sets mined from supplementary tables of open-access papers
Resource: https://rummagene.com/

Genes (39):
- ANKRD13B (ankyrin repeat domain 13B)
- ANKRD63 (ankyrin repeat domain 63)
- ARHGEF26 (Rho guanine nucleotide exchange factor 26)
- BMP7 (bone morphogenetic protein 7)
- CAMSAP3 (calmodulin regulated spectrin associated protein family member 3)
- CBX2 (chromobox 2)
- CLCN2 (chloride voltage-gated channel 2)
- DNMT3A (DNA methyltransferase 3 alpha)
- EFS (embryonal Fyn-associated substrate)
- EPCAM (epithelial cell adhesion molecule)
- FAXC (failed axon connections homolog, metaxin like GST domain containing)
- FGFR2 (fibroblast growth factor receptor 2)
- FRAT2 (FRAT regulator of Wnt signaling pathway 2)
- H1-10 (H1.10 linker histone)
- IGSF9 (immunoglobulin superfamily member 9)
- KLRG2 (killer cell lectin like receptor G2)
- KNOP1 (lysine rich nucleolar protein 1)
- LGR6 (leucine rich repeat containing G protein-coupled receptor 6)
- LHFPL7 (LHFPL tetraspan subfamily member 7)
- MEX3A (mex-3 RNA binding family member A)
- MPP3 (MAGUK p55 scaffold protein 3)
- MSI1 (musashi RNA binding protein 1)
- MYB (MYB proto-oncogene, transcription factor)
- OTX1 (orthodenticle homeobox 1)
- PHLPP1 (PH domain and leucine rich repeat protein phosphatase 1)
- PRKX (protein kinase cAMP-dependent X-linked catalytic subunit)
- PRKY (protein kinase Y-linked (pseudogene))
- PYGO2 (pygopus family PHD finger 2)
- SAMD12 (sterile alpha motif domain containing 12)
- SLC4A11 (solute carrier family 4 member 11)
- SOX2 (SRY-box transcription factor 2)
- SOX21 (SRY-box transcription factor 21)
- SOX4 (SRY-box transcription factor 4)
- SPAST (spastin)
- TCF3 (transcription factor 3)
- TIGD3 (tigger transposable element derived 3)
- WNK2 (WNK lysine deficient protein kinase 2)
- ZBTB7C (zinc finger and BTB domain containing 7C)
- ZNF48 (zinc finger protein 48)

Study: PMC9421049
